Organism: Danio rerio
Source: Alliance of Genome Resources disease annotations
Evidence codes: IEA electronic annotation

Associated genes (7):
- cdkn1a (cyclin dependent kinase inhibitor 1A): marker via orthology, IEA based on Cdkn1a (Rno)
- il17a/f1 (interleukin 17a/f1): marker via orthology, IEA based on Il17a (Rno)
- il17a/f2 (interleukin 17a/f2): marker via orthology, IEA based on Il17a (Rno)
- il17a/f3 (interleukin 17a/f3): marker via orthology, IEA based on Il17a (Rno)
- lgals2a (galectin 2a): marker via orthology, IEA based on Lgals1 (Rno)
- nr3c1 (nuclear receptor subfamily 3, group C, member 1 (glucocorticoid receptor)): marker via orthology, IEA based on NR3C1 (Hsa)
- stat6 (signal transducer and activator of transcription 6, interleukin-4 induced): implicated via orthology, IEA based on STAT6 (Hsa)

Disease: lipoid nephrosis
A kidney disease with no or minimal histological glomerular changes on light microscopy and with no immune deposits. It is characterized by lipid accumulation in the epithelial cells of KIDNEY TUBULES and in the URINE. Patients usually show NEPHROTIC SYNDROME indicating the presence of PROTEINURIA with accompanying EDEMA.
Identifier: DOID:10966
Synonyms: Glomerulopathies, Minimal Change; Idiopathic Minimal Change Nephrotic Syndrome; Lipoid Nephroses; Minimal Change Disease; Minimal Change Diseases; Minimal Change Glomerulonephritides
Parent terms: is a nephrotic syndrome; is a nephrosis; is a glomerulonephritis
